abnormal channel response intensity
Rattus norvegicus, Rat Genome Database, Mammalian Phenotype annotations

any change in the value for changes in the degree of de- or hyperpolarization or number of action potentials in response to a specific stimulus recorded from ion channels

Identifier: MP:0003486
Parent terms: is a abnormal channel response

Genes whose perturbation gives this phenotype (1):
- Gria2 (glutamate ionotropic receptor AMPA type subunit 2): PMID:19160503
